Organism: Canis lupus familiaris
Source: Gene Ontology annotations
Aspect: molecular function
Evidence codes: IBA biological aspect of ancestor; IEA electronic annotation

Genes annotated directly (4):
- CAV1 (caveolin 1): enables, IEA
- CEP43 (centrosomal protein 43): enables, IEA
- IBTK: enables, IBA; IEA
- PTPRC (protein tyrosine phosphatase receptor type C): enables, IEA

Further genes annotated to more specific terms (1):
- PTPRB (protein tyrosine phosphatase receptor type B)

GO term: protein tyrosine kinase inhibitor activity
Stops, prevents or reduces the activity of a protein tyrosine kinase.
Identifier: GO:0030292
Parent terms: is a protein kinase inhibitor activity
Child terms with annotated genes: transmembrane receptor protein tyrosine kinase inhibitor activity (1)
